# congenital hydrocephalus 3

Organism: Homo sapiens
Source: Rat Genome Database disease ontology annotations
Evidence codes: IAGP association of genotype and phenotype

A congenital hydrocephalus that has material basis in homozygous mutation in the WDR81 gene on chromosome 17p13.

Genes annotated directly (1):
- WDR81 (WD repeat domain 81): IAGP from ClinVar; IAGP from OMIM; IAGP from ClinVar PMID:21885617; 2 more

Identifier: DOID:0070684
Synonyms: Congenital Hydrocephalus 3, with Brain Anomalies; HYC3; HYDROCEPHALUS, NONSYNDROMIC, AUTOSOMAL RECESSIVE 3
Parent terms: is a autosomal recessive disease; is a congenital hydrocephalus
